RFX6 (regulatory factor X6)
Homo sapiens, ChEA3 tissue library, lung

Content: genes co-expressed with the factor in samples of this tissue

Co-expressed genes (300):
SULT1D1P, SHH, RP11-468N14.6, RP11-468N14.7, OR52E3P, DUSP8P1, GSTA10P, RP11-191L9.5, REXO1L8P, OR4G11P, SLC25A6P1, PROP1, NF1P7, LLNLF-136C3.1, RP1-142F18.2, RP11-290L1.6, DUSP8P2, CYP1D1P, MED15P6, DPPA5, U40455.1, VN1R87P, AC008694.3, GPR45, NMRK2,
PCDH8P1, AC019178.3, ADAMTS19, EPHA6, ACTR3BP6, THAP12P6, RP11-54D18.2, RP5-837O21.2, TNRC18P3, TMEM252, TGM6, RP11-417L14.1, RP11-1223D19.5, RP11-393M18.5, SPATA31D1, DUX4L9, MEIOSIN, RLIMP2, SLC22A7, NLRP4, PURG, PRAMEF33, GARIN1B, RP11-333A23.2, POU4F2,
CCDC179, PLEKHG7, SH2D7, RS1, RP4-791K14.2, AC026369.1, POU3F3, ANKRD20A9P, GABRA1, GAPDHP52, HAO2, SPDYE7P, ENPP7, NOXRED1, PRODH2, OR7E37P, TRAF6P1, RPL23AP35, UCP3, RP11-159K7.1, AC060834.2, KCNS2, TRDN, LHFPL3, NAA11,
GDF5-AS1, CENPVL3, LIN28A, MTCO1P24, PMEL, MTND4P20, R3HDM2P2, CENPVL1, RP11-141O19.1, PHB1P9, TUBAL3, MYO16, LCN9, RBBP8P1, CCKBR, COL26A1, UPP2, RP11-350E12.5, AC026271.5, TRIM71, HS2ST1, FOXI2, AFF2, ANKRD34A, SSXP10,
IGDCC3, MEIG1, AC096664.1, DUX4, HS3ST4, PFN4, NR1H4, TMEFF1, DPEP3, SUCLG2P4, STAR, SETP22, CHRD, ADAMTS18, CDC42P6, GDF7, RD3, LMOD2, MYL11, IFNL3P1, AC009487.6, WDR87, RP1-296G17.3, RP11-15K19.2, MDGA2,
CBLIF, GS1-309P15.4, SLC16A11, NTNG2, UCN3, RP11-329N22.2, GAD2, PRTG, PNCK, AC004019.10, SORCS1, RIPPLY3, OR7E148P, RP11-885B4.2, EXOC3L4, KRTAP4-16, GJA3, ISX, FZD10, ZNF48, MYL7, ARK2C, TNFRSF17, MAFA, AC112198.1,
OTOA, ERLIN2, CYP26B1, CTNND2, CLEC6A, SLITRK2, DLX3, KLF15, RP5-928E24.4, PHACTR3, MRS2, ANGPT4, NOVA1, PCBD2, TMEM135, HS3ST3B1, CCNJ, AICDA, KCNJ16, CLEC12B, CLDN6, RP11-321N4.5, NANOGP1, VSX1, FAM197Y8,
PPIAL4G, HNF4A, NNAT, RP11-350D17.3, RPS2P45, CXXC4, TBR1, TRIM24, AC008686.1, LIN7A, ADPRHL1, IBA57, GPR3, ZNF837, GATM, CTPS2, UBE3D, AMHR2, PROCA1, RASA4B, STK26, ABC7-42418200C9.1, CRB1, POM121L9P, OPRL1,
PAK5, RP11-638L3.4, FLRT1, RP11-252A24.2, IHH, CFAP251, AQR, ZNF969P, MOBP, CARMIL1, CDH17, BAMBI, AC004386.4, PCYT1B, BCL10, CTD-2062F14.2, FAM110D, SNX18P12, PXYLP1, LRRN1, ADCYAP1R1, PLA2G3, ASIC4, AC011998.2, PRSS35,
ZNF492, RP13-608F4.5, TSPAN6, AC092638.2, YBX1P10, CAPN6, KB-1980E6.2, VIL1, RPLP0P2, HNF1B, GAN, CPA6, RAB26, ASCL4, XKR6, RPL13A, KDM6A, CRIPT, LMNTD1, SYT12, MICA, TMSB15A, SYCP3, ZNF663P, RND2,
TMPRSS11B, SKOR2, CCL16, DACT2, ATP8A2, OAZ3, MDFI, RARRES2P3, TMEM41A, AC083899.1, DCAKD, MRO, RPL41, FUT2, AC074141.3, STRN3, TCEANC, MESP2, SKIDA1, LDHB, FIGNL2, EPHA7, FOXB1, MIR9-1HG, TRMT9B,
RP11-333E13.4, SLC39A2, ADRB1, FAM180B, ZFP42, C16orf95, DPF1, MAS1, BNIP3P37, SMO, ACSS3, SALL4, LASP1NB, DMRTA1, SENP2, ANKS4B, JPH3, KDM3B, RP11-624J6.2, RP11-175B9.3, PPP1R9A, SIM2, CDHR5, TERF2, MSX1
